Gene set: lipase activity (GO:0016298)
Species: Caenorhabditis elegans
Database: WormEnrichr library GO Molecular Function GeneRIF Predicted zscore
Set type: genes predicted for the term from their co-expression with genes already linked to it

Genes (200):
dyn-1, cdk-14, gei-1, F21D12.3, ets-9, gpa-7, lev-10, lron-3, F28E10.1, unc-53, Y43F8C.3, C35C5.10, seb-3, mab-31, hif-1, mpz-1, atgp-1, jnk-1, cdka-1, lin-14, abts-3, cpna-5, mlk-1, unc-7, C29H12.6,
rbf-1, dlk-1, R05G6.10, egl-13, F42C5.9, H10E21.5, unc-41, mig-39, C26D10.6, M117.1, lntl-1, madd-4, T13H5.1, frpr-5, nep-21, tns-1, unc-13, unc-36, bar-1, gar-2, wdr-62, F32B5.7, rskn-2, kcc-2, sfxn-5,
nhr-3, zyx-1, ras-1, F07H5.4, bam-2, Y97E10C.1, ptb-1, spv-1, unc-9, clip-1, aex-3, lgc-39, unc-14, nhr-1, T19D12.6, exc-7, F46G10.2, tbc-7, K02A6.3, lin-18, T12A7.2, pkc-1, unc-82, F54D1.6, B0198.3,
jun-1, mca-2, C14A4.12, rfip-1, lec-3, nhx-4, marc-5, slo-1, H01G02.3, pde-4, F14B8.5, K03A11.5, Y54G2A.26, gly-6, egl-44, rrc-1, rhgf-1, saeg-1, rgs-6, unc-103, tps-1, gid-2, pitp-1, vhp-1, F43B10.1,
F13D11.4, K05F1.6, nhr-14, deb-1, pqn-18, egl-15, sem-4, acs-17, R07G3.8, C11E4.6, C34F6.10, unc-49, syd-1, snf-11, tax-6, plc-1, cest-26, F40A3.1, aakg-4, Y9C2UA.1, gpcp-1, ncs-2, nep-26, ccb-1, ceh-18,
cka-2, ace-1, unk-1, ZC443.3, zfh-2, acy-1, txt-19, T14B1.1, gbb-1, cmk-1, ephx-1, inx-1, nhr-88, ZK265.7, tom-1, scav-6, tpa-1, cutl-15, ptp-1, arrd-17, F14B8.6, exc-5, C07E3.3, nfki-1, dep-1,
unc-1, Y43E12A.2, pqn-89, cnb-1, T28D6.4, rig-6, nhr-40, F10E7.9, klp-4, kin-1, sad-1, jip-1, sol-1, nlp-8, slo-2, Y97E10AR.1, egl-19, kin-29, gar-3, sipa-1, hda-4, frm-3, hlh-30, syx-2, F21C10.3,
F28C1.3, kin-2, nrx-1, unc-18, T01E8.1, jph-1, unc-83, F54E4.3, dyc-1, soc-2, lim-9, unc-64, fbxl-1, prmn-1, DH11.5, trpa-2, ptl-1, mmad-1, unc-2, acy-3, ipla-7, F25E2.3, camt-1, unc-115, egl-8
